Golgi to ER transport vesicle membrane
Saccharomyces cerevisiae S288C, Gene Ontology annotations

The lipid bilayer surrounding a vesicle transporting substances from the Golgi to the ER.

Identifier: GO:0012508
Synonyms: Golgi to endoplasmic reticulum transport vesicle membrane; Golgi to ER constitutive secretory pathway transport vesicle membrane; Golgi-endoplasmic reticulum transport vesicle membrane; Golgi-ER transport vesicle membrane
Parent terms: is a transport vesicle membrane; is a COPI-coated vesicle membrane; part of COPI-coated Golgi to ER transport vesicle
Aspect: cellular component
Evidence codes: NAS non-traceable author statement

Genes annotated directly (4):
- SEC22 (SNAP receptor SEC22): located in, NAS PMID:9580559
- UFE1 (Ufe1p): located in, NAS PMID:9580559
- USE1 (SNAP receptor USE1): located in, NAS PMID:9580559
- SEC20 (Sec20p): located in, NAS PMID:9580559

Complexes and other annotated entities (1):
- Endoplasmic reticulum snare complex UFE1-USE1-SEC20-SEC22: located in, NAS PMID:9580559
